GO term: miRNA-mediated gene silencing by mRNA destabilization
Species: Homo sapiens
Database: Gene Ontology annotations
Description: An RNA interference pathway in which microRNAs (miRNAs) direct the cleavage of target mRNAs. Once incorporated into a RNA-induced silencing complex (RISC), a miRNA base pairing with near-perfect complementarity to the target mRNA will typically direct targeted endonucleolytic cleavage of the mRNA. Many plant miRNAs downregulate gene expression through this mechanism.
Identifier: GO:0035279
Synonyms: gene silencing by miRNA, mRNA cleavage; miRNA-mediated gene silencing, mRNA cleavage; mRNA cleavage involved in gene silencing by microRNA; mRNA cleavage involved in gene silencing by miRNA; mRNA destabilization-mediated gene silencing by miRNA
Parent terms: is a miRNA-mediated post-transcriptional gene silencing; is a mRNA destabilization
Aspect: biological process
Evidence codes: IDA direct assay; IEA electronic annotation; IMP mutant phenotype

Genes annotated directly (102):
- AGO2 (argonaute RISC catalytic component 2): involved in, IDA PMID:15260970; IDA PMID:17524464; IMP PMID:18771919; IEA
- AGO3 (argonaute RISC catalytic component 3): involved in, IEA
- CNOT6 (CCR4-NOT transcription complex subunit 6): involved in, IDA PMID:20065043
- CNOT7 (CCR4-NOT transcription complex subunit 7): involved in, IDA PMID:20065043; IEA
- CNOT8 (CCR4-NOT transcription complex subunit 8): involved in, IDA PMID:20065043; IEA
- MIR1-1 (microRNA 1-1): involved in, IDA (has input NR1H3; occurs in hepatocyte; part of negative regulation of lipid biosynthetic process) PMID:23499676; IDA (has input SRC) PMID:25802280
- MIR100 (microRNA 100): involved in, IDA (has input BMPR2; occurs in mesenchymal stem cell of adipose tissue) PMID:22684006
- MIR103B1 (microRNA 103b-1): involved in, IDA (has input ITGB3) PMID:34086556
- MIR106A (microRNA 106a): involved in, IDA (has input TGFBR2; part of negative regulation of transforming growth factor beta receptor signaling pathway) PMID:22912877; IDA (has input CXCL8; occurs in peripheral blood mononuclear cell) PMID:26265888; IDA (has input STAT3; has input HIF1A) PMID:27325313
- MIR106B (microRNA 106b): involved in, IDA (has input STAT3; has input HIF1A) PMID:27325313
- MIR125A (microRNA 125a): involved in, IDA (has input IL6R; occurs in endothelial cell of umbilical vein) PMID:30670152; IDA (has input STAT3; occurs in endothelial cell of umbilical vein; causally upstream of negative regulation of receptor signaling pathway via STAT) PMID:30670152
- MIR125B1 (microRNA 125b-1): involved in, IDA (has input BMPR1B; occurs in mesenchymal stem cell of the bone marrow; causally upstream of negative regulation of BMP signaling pathway) PMID:28214897
- MIR128-1 (microRNA 128-1): involved in, IDA (has input PPARG; occurs in white adipose tissue; has input PPARA; occurs in brown adipocyte; has input PPARGC1A) PMID:33058756
- MIR130A (microRNA 130a): involved in, IDA (has input SMAD4; causally upstream of negative regulation of SMAD protein signal transduction) PMID:30741461
- MIR130B (microRNA 130b): involved in, IDA (has input STAT3; occurs in pancreas) PMID:24040078
- MIR133A1 (microRNA 133a-1): involved in, IDA (has input IRF5) PMID:32205184
- MIR135B (microRNA 135b): involved in, IDA (has input PPM1E) PMID:27793001
- MIR137 (microRNA 137): involved in, IDA (has input PXN) PMID:23275153
- MIR140 (microRNA 140): involved in, IDA (has input BMP2; occurs in mesenchymal stem cell; part of negative regulation of chemokine production) PMID:24928442
- MIR142 (microRNA 142): involved in, IDA (has input TGFBR2; part of negative regulation of transforming growth factor beta receptor signaling pathway; has input SMAD3) PMID:26572508; IDA (has input TGFBR1; occurs in bronchial epithelial cell; part of negative regulation of transforming growth factor beta receptor signaling pathway) PMID:24558198; IDA (has input SMAD5) PMID:31168355
- MIR145 (microRNA 145): involved in, IDA (has input TGFBR2; occurs in aortic smooth muscle cell; causally upstream of negative regulation of extracellular matrix assembly) PMID:25323858; IMP (has input SMAD3; part of negative regulation of SMAD protein signal transduction) PMID:25704091; IDA (has input TLR4) PMID:29883722
- MIR146A (microRNA 146a): involved in, IDA (has input SMAD4; occurs in aortic smooth muscle cell) PMID:30779466
- MIR149 (microRNA 149): involved in, IDA (has input TLR4; part of negative regulation of toll-like receptor 4 signaling pathway; occurs in peripheral blood mononuclear cell) PMID:28260877
- MIR151A (microRNA 151a): involved in, IDA (has input ARHGDIA) PMID:20305651
- MIR181A2 (microRNA 181a-2): involved in, IMP (has input TGFBR1; occurs in mesenchymal stem cell; part of negative regulation of transforming growth factor beta receptor signaling pathway; has input TGFBRAP1; occurs in mesenchymal stem cell) PMID:22714950; IDA (has input TNF; occurs in alveolar capillary type 2 endothelial cell) PMID:25535255
- MIR181B1 (microRNA 181b-1): involved in, IDA (has input TNF; occurs in alveolar capillary type 2 endothelial cell) PMID:25535255
- MIR181C (microRNA 181c): involved in, IDA (has input TNF; occurs in alveolar capillary type 2 endothelial cell) PMID:25535255
- MIR181D (microRNA 181d): involved in, IDA (has input TNF; occurs in alveolar capillary type 2 endothelial cell) PMID:25535255
- MIR185 (microRNA 185): involved in, IDA (has input SCARB1; occurs in hepatocyte; part of negative regulation of high-density lipoprotein particle clearance) PMID:23459944; IDA (has input SREBF1; causally upstream of negative regulation of cholesterol biosynthetic process; has input SREBF1; causally upstream of negative regulation of fatty acid biosynthetic process; has input SREBF2) PMID:23951060; IDA (has input AGER; part of negative regulation of signal transduction) PMID:26316588; IDA (has input TGFB1; occurs in stomach) PMID:29053187
- MIR18A (microRNA 18a): involved in, IDA (has input TGFBR2; occurs in mesothelial cell of pleura; part of negative regulation of transforming growth factor beta receptor signaling pathway) PMID:28131417; IDA (has input SREBF1) PMID:29988076; IDA (has input GRIA1; part of negative regulation of osteoblast differentiation; occurs in mesenchymal stem cell of the bone marrow) PMID:34937502
- MIR190B (microRNA 190b): involved in, IDA (has input MYLIP) PMID:32039833
- MIR191 (microRNA 191): involved in, IDA (has input RXRA) PMID:31874245
- MIR192 (microRNA 192): involved in, IDA (has input SREBF1; occurs in hepatocyte; causally upstream of negative regulation of triglyceride metabolic process) PMID:28483554
- MIR193A (microRNA 193a): involved in, IDA (has input TGFBR3; occurs in intrahepatic cholangiocyte) PMID:29725386
- MIR195 (microRNA 195): involved in, IDA (has input SMAD5; occurs in nasopharynx; part of negative regulation of SMAD protein signal transduction) PMID:31921616
- MIR199B (microRNA 199b): involved in, IDA (occurs in vein endothelial cell; part of negative regulation of BMP signaling pathway; has input ACVRL1) PMID:32082362
- MIR19A (microRNA 19a): involved in, IDA (has input TGFBR2; occurs in fibroblast of cardiac tissue; part of negative regulation of transforming growth factor beta receptor signaling pathway) PMID:27098600; IDA (has input TGFBR3; occurs in epithelial cell) PMID:29130787
- MIR19B1 (microRNA 19b-1): involved in, IDA (has input TGFBR2; occurs in fibroblast of cardiac tissue; part of negative regulation of transforming growth factor beta receptor signaling pathway) PMID:27098600
- MIR200B (microRNA 200b): involved in, IDA (has input MYD88; part of negative regulation of toll-like receptor 4 signaling pathway) PMID:22522429
- MIR200C (microRNA 200c): involved in, IDA (has input MYD88; part of negative regulation of toll-like receptor 4 signaling pathway) PMID:22522429
- MIR203A (microRNA 203a): involved in, IDA (occurs in mesenchymal stem cell; has input SMAD9) PMID:31788111
- MIR204 (microRNA 204): involved in, IDA (has input TGFBR2; has input SNAI2) PMID:20056717
- MIR206 (microRNA 206): involved in, IDA (has input NR1H3; occurs in hepatocyte; part of negative regulation of lipid biosynthetic process) PMID:23499676
- MIR20A (microRNA 20a): involved in, IDA (has input TLR4; part of negative regulation of toll-like receptor 4 signaling pathway; occurs in aortic endothelial cell) PMID:29653364; IDA (has input TXNIP; part of inflammatory response; occurs in aortic endothelial cell) PMID:29653364; IDA (occurs in mesenchymal stem cell of adipose tissue; has input TGFB1; part of cellular response to hypoxia; causally upstream of negative regulation of transforming growth factor beta receptor signaling pathway) PMID:31368162
- MIR20B (microRNA 20b): involved in, IDA (has input STAT3) PMID:32336590
- MIR210 (microRNA 210): involved in, IDA (has input BMP2; causally upstream of negative regulation of BMP signaling pathway; part of negative regulation of cytokine production) PMID:29944867
- MIR211 (microRNA 211): involved in, IDA (has input TGFBR2; has input NFAT5) PMID:21109473
- MIR212 (microRNA 212): involved in, IDA (has input PXN) PMID:26693054
- MIR214 (microRNA 214): involved in, IDA (has input BMP2; occurs in mesenchymal stem cell of the bone marrow; part of negative regulation of chemokine production) PMID:30703347
- MIR223 (microRNA 223): involved in, IDA (has input SCARB1; occurs in hepatocyte; part of negative regulation of high-density lipoprotein particle clearance) PMID:23459944; IDA (has input NLRP3; occurs in macrophage; part of inflammatory response) PMID:34637033
- MIR23A (microRNA 23a): involved in, IDA (has input SMAD5; causally upstream of negative regulation of SMAD protein signal transduction; occurs in granulosa cell) PMID:26400397
- MIR24-1 (microRNA 24-1): involved in, IMP (occurs in periodontal ligament; has input SMAD5; causally upstream of negative regulation of osteoblast differentiation) PMID:30378100
- MIR26B (microRNA 26b): involved in, IDA (has input RELA) PMID:25536365
- MIR27A (microRNA 27a): involved in, IDA (has input RXRA) PMID:25915942; IDA (has input SMAD5; causally upstream of negative regulation of SMAD protein signal transduction; occurs in granulosa cell) PMID:26400397
- MIR27B (microRNA 27b): involved in, IDA (has input TGFBR3; occurs in cardiac atrium fibroblast) PMID:30729664
- MIR29B1 (microRNA 29b-1): involved in, IDA (has input STAT3) PMID:26175849
- MIR302A (microRNA 302a): involved in, IDA (has input IRF5; causally upstream of negative regulation of cytokine production involved in immune response; part of cellular response to virus; occurs in peripheral blood mononuclear cell) PMID:29046356
- MIR302C (microRNA 302c): involved in, IDA (has input BMPR2; occurs in smooth muscle cell of the pulmonary artery; causally upstream of negative regulation of BMP signaling pathway) PMID:22988237
- MIR30B (microRNA 30b): involved in, IMP (occurs in valve interstitial cell; part of negative regulation of osteoblast differentiation; has input RUNX2) PMID:23968872; IMP (occurs in valve interstitial cell; part of negative regulation of osteoblast differentiation; has input SMAD1) PMID:23968872; IMP (occurs in valve interstitial cell; part of negative regulation of execution phase of apoptosis; has input CASP3) PMID:23968872
- MIR320A (microRNA 320a): involved in, IDA (has input SMAD5; occurs in mesenchymal stem cell of the bone marrow; part of negative regulation of osteoblast differentiation) PMID:32271402
- MIR326 (microRNA 326): involved in, IDA (has input TGFB1; occurs in epithelial cell of lung; part of negative regulation of transforming growth factor beta receptor signaling pathway; has input TGFB1; part of negative regulation of transforming growth factor beta receptor signaling pathway) PMID:24279830
- MIR329-1 (microRNA 329-1): involved in, IDA (has input MCAM; occurs in endothelial cell of umbilical vein; causally upstream of negative regulation of cell migration involved in sprouting angiogenesis; part of negative regulation of vascular endothelial growth factor signaling pathway; has input MCAM) PMID:23878390
- MIR337 (microRNA 337): involved in, IDA (has input STAT3; has input RAP1A) PMID:22723956
- MIR340 (microRNA 340): involved in, IDA (has input STAT3; part of negative regulation of receptor signaling pathway via STAT) PMID:28413603
- MIR342 (microRNA 342): involved in, IDA (has input SREBF1; causally upstream of negative regulation of cholesterol biosynthetic process; has input SREBF1; causally upstream of negative regulation of fatty acid biosynthetic process; has input SREBF2) PMID:23951060
- MIR34B (microRNA 34b): involved in, IDA (has input TGFBR2; part of miRNA-mediated gene silencing by mRNA destabilization) PMID:22336710
- MIR365A (microRNA 365a): involved in, IDA (has input REL; part of negative regulation of canonical NF-kappaB signal transduction) PMID:30910589
- MIR373 (microRNA 373): involved in, IDA (has input TGFBR2; part of negative regulation of transforming growth factor beta receptor signaling pathway) PMID:22158050; IDA (has input RELA) PMID:22158050
- MIR423 (microRNA 423): involved in, IDA (has input CSF1; occurs in granulosa cell) PMID:32264887
- MIR424 (microRNA 424): involved in, IDA (has input TGFBR3; occurs in epithelial cell) PMID:29130787
- MIR4286 (microRNA 4286): involved in, IMP (part of negative regulation of inflammatory response; occurs in endothelial cell of umbilical vein; has input TGFB1; part of negative regulation of transforming growth factor beta receptor signaling pathway) PMID:32141990
- MIR483 (microRNA 483): involved in, IDA (has input SMAD4; occurs in trabecular meshwork cell; causally upstream of negative regulation of extracellular matrix assembly; part of negative regulation of SMAD protein signal transduction) PMID:26747772
- MIR485 (microRNA 485): involved in, IDA (has input RXRA) PMID:30058740
- MIR486-1 (microRNA 486-1): involved in, IDA (has input MAF; occurs in common myeloid progenitor, CD34-positive; part of negative regulation of megakaryocyte differentiation) PMID:25857263
- MIR491 (microRNA 491): involved in, IDA (has input SMAD3) PMID:25196641
- MIR495 (microRNA 495): involved in, IDA (has input STAT3) PMID:33179110
- MIR497 (microRNA 497): involved in, IDA (has input TGFBR1; occurs in heart; part of negative regulation of transforming growth factor beta receptor signaling pathway) PMID:29969696
- MIR501 (microRNA 501): involved in, IDA (has input TGFBR3; occurs in pancreatic duct) PMID:31307515
- MIR517A (microRNA 517a): involved in, IDA (has input PTK2B) PMID:23142219
- MIR517C (microRNA 517c): involved in, IDA (has input PTK2B) PMID:23142219
- MIR519A1 (microRNA 519a-1): involved in, IDA (has input STAT3; part of negative regulation of receptor signaling pathway via STAT) PMID:26970980
- MIR519D (microRNA 519d): involved in, IDA (has input STAT3) PMID:26238950
- MIR520C (microRNA 520c): involved in, IDA (has input TGFBR2; part of negative regulation of transforming growth factor beta receptor signaling pathway) PMID:22158050; IDA (has input RELA) PMID:22158050
- MIR543 (microRNA 543): involved in, IDA (has input PTK2; causally upstream of negative regulation of cell migration; has input TWIST1) PMID:24699721
- MIR544A (microRNA 544a): involved in, IDA (has input STAT3) PMID:27186677
- MIR562 (microRNA 562): involved in, IDA (has input NFKB1) PMID:25536365
- MIR608 (microRNA 608): involved in, IDA (has input ELANE; occurs in monocyte) PMID:31749032
- MIR625 (microRNA 625): involved in, IDA (has input NFKB1; occurs in uterine cervix) PMID:32152961
- MIR655 (microRNA 655): involved in, IDA (has input ZEB1; occurs in pancreas; has input TGFBR2; occurs in pancreas) PMID:23690952
- MIR663A (microRNA 663a): involved in, IDA (has input TGFB1; occurs in thyroid gland) PMID:26687649
- MIR665 (microRNA 665): involved in, IDA (occurs in macrophage; has input ULK1) PMID:34454184
- MIR708 (microRNA 708): involved in, IDA (has input SMAD3; occurs in mesenchymal stem cell of the bone marrow) PMID:26932538
- MIR885 (microRNA 885): involved in, IDA (has input BMPR1A; causally upstream of negative regulation of BMP signaling pathway; occurs in microvascular endothelial cell) PMID:24882581
- MIR9-1 (microRNA 9-1): involved in, IMP (occurs in fibroblast of lung; has input TGFBR2; part of negative regulation of transforming growth factor beta receptor signaling pathway; occurs in mesothelial cell; has input TGFBR2) PMID:26315535; IMP (occurs in fibroblast of lung; has input NOX4; part of negative regulation of cellular response to transforming growth factor beta stimulus; occurs in mesothelial cell; has input NOX4) PMID:26315535; IDA (has input ABCA1; occurs in macrophage; part of negative regulation of cholesterol efflux) PMID:29584810
- MIR93 (microRNA 93): involved in, IDA (has input TGFBR2; part of negative regulation of transforming growth factor beta receptor signaling pathway; occurs in nasopharynx) PMID:24606633; IDA (has input BMP2; part of negative regulation of cytokine production; occurs in mesenchymal stem cell of femoral bone marrow) PMID:28797104
- MIR96 (microRNA 96): involved in, IDA (has input SCARB1; occurs in hepatocyte; part of negative regulation of high-density lipoprotein particle clearance) PMID:23459944
- MIR98 (microRNA 98): involved in, IDA (has input BMP2; occurs in mesenchymal stem cell of the bone marrow; part of negative regulation of cytokine production) PMID:27860183; IMP (occurs in fibroblast of cardiac tissue; has input TGFBR1; causally upstream of negative regulation of myofibroblast differentiation; part of negative regulation of transforming growth factor beta receptor signaling pathway) PMID:28251559; IDA (has input SREBF2; occurs in hepatocyte; part of negative regulation of cholesterol biosynthetic process) PMID:30195495
- MIRLET7A1 (microRNA let-7a-1): involved in, IMP PMID:17671087; IDA (has input TGFBR3; occurs in vein endothelial cell; causally upstream of negative regulation of cell migration involved in sprouting angiogenesis; part of negative regulation of transforming growth factor beta receptor signaling pathway) PMID:30467960
- MIRLET7B (microRNA let-7b): involved in, IDA (has input FAS; occurs in macrophage) PMID:29471394
- MIRLET7C (microRNA let-7c): involved in, IDA (has input TGFBR1) PMID:19841744
- MIRLET7E (microRNA let-7e): involved in, IDA (has input IL6; occurs in endothelial cell of umbilical vein; causally upstream of negative regulation of interleukin-6-mediated signaling pathway) PMID:30670152; IDA (has input IL6R; occurs in endothelial cell of umbilical vein) PMID:30670152; IDA (has input STAT3; occurs in endothelial cell of umbilical vein; causally upstream of negative regulation of receptor signaling pathway via STAT) PMID:30670152
- MOV10 (Mov10 RNA helicase): involved in, IDA PMID:16289642

Shown not to apply (3):
- AGO4 (argonaute RISC component 4): involved in, IDA PMID:15260970
- AGO1 (argonaute RISC component 1): involved in, IDA PMID:15260970
- AGO3 : involved in, IDA PMID:15260970

Complexes and other annotated entities (5):
- hsa-miR-224-5p: involved in, IDA (has input SMAD4; part of negative regulation of SMAD protein signal transduction) PMID:23922662
- hsa-miR-7-5p: involved in, IDA (has input RELA; part of negative regulation of intracellular signal transduction) PMID:27203220
- hsa-miR-124-3p: involved in, IDA (has input JAG1) PMID:22336710
- hsa-miR-23b-3p: involved in, IDA (has input TGFBR3; occurs in cardiac atrium fibroblast) PMID:30729664
- hsa-miR-155-5p: involved in, IDA (has input SMAD1; causally upstream of negative regulation of SMAD protein signal transduction; has input SMAD5; causally upstream of negative regulation of SMAD protein signal transduction; has input HIVEP2) PMID:20427544
